RFX4 (regulatory factor X4)
Homo sapiens, DoRothEA, low-confidence levels D and E

Confidence scale: A (highest, curated) to E (lowest, predicted from motifs or co-expression)

Confidence E, positive mode of regulation (349):
SLC32A1, TEX44, FSCB, KCNJ10, HIC1, CCDC191, RNF182, CRIP2, CBX8, KLHL18, WDR13, HMGB4, DLEC1, CIMAP3, CCPG1, ADGRG1, TNP1, PKNOX2, TNR, VRK3, RTL6, HEMGN, PRR30, NGEF, CCDC74B,
SPZ1, MIR9-1HG, FBXL16, C10orf62, CAMKV, JAM3, ATP11A, TMCO5A, NR2E1, EFHD2, SYNPR, ANKRD54, CXADR, PTPN13, PIERCE2, DDX4, SOX3, SPEM1, ALDOA, MZF1, CCER1, HOATZ, SPATA33, ZNRF4, SPATA8,
DNAH12, FHAD1, KIF2B, PSMB7, EML2, ABCC1, MYADM, ACTL7A, CFAP36, PITPNM1, TPM3, CRISP2, CHGB, KDM6B, AP4M1, ENDOV, UBXN6, GARIN3, RANBP10, TMEM132A, LRRIQ1, FOXN2, NME9, MORN3, SYT6,
BRCA1, CATIP, HPCAL4, TUB, ZP1, CCDC30, CABS1, ZNF473, ACTL9, CTNNA2, CHD5, DACH2, CTNND2, TRAK1, NACAD, PNMA8B, CPLANE2, DYNC2I2, RTP5, DNALI1, TTC23L, GPATCH4, FGF11, LELP1, SPACA1,
CNTN2, DEFB119, DNAH1, ZPBP, HSP90B1, DNAJB8, REPIN1, MSANTD1, ZSCAN5A, IDH2, PHC1, CCDC34, CELF5, KCNIP2, TSNAXIP1, SEC61A2, PRKAR1B, TUBA3C, ACTRT2, CHLSN, DIAPH3, KIFC3, CA10, SSBP4, OPALIN,
LIX1, QTRT2, IQSEC1, DMRTC2, TRIM46, CHMP1A, SLCO1C1, RUFY2, CBX5, PRKCG, PPP3R2, SNAP91, SULT4A1, SIX3, RLBP1, SLC1A2, LRRC73, NRSN1, DPCD, SPPL2C, PPP1R2C, PNMA5, SPCS1, DLGAP3, IFT70B,
SOWAHA, TSPAN19, TSBP1, TSPYL6, DOC2A, INA, TEX264, C16orf82, KCNQ2, C7orf57, RSPH1, NEFM, BAIAP3, SPMIP9, FAM181A, ANKS3, JAKMIP2, DMRTB1, STRN4, CMTM2, UBE4B, LETM2, SPATA2, CCN3, DHX16,
CLIC5, AP1S1, FABP7, NTSR2, NGB, NOTCH1, SPATA3, CFAP91, GTSF1L, CELF6, ZNF324B, STK33, SDK2, GPR107, ACTL6B, TMIE, PSD, ZNF287, SPAG16, DENND2A, ASPDH, CCDC187, AKAP4, WDR35, TP53BP1,
CEP112, UBQLN3, CSNK1G2, KNCN, GABRA3, BCAS1, JMJD8, ANKRD45, HNF4G, SIPA1L2, PPM1E, MINDY4, TPD52L3, GNG2, MBD6, MOBP, BPIFB2, FOXE1, ERI3, BPIFA3, MAPK10, BRD2, DERL3, RBFOX1, AZIN2,
CFAP45, IQCE, WIZ, MLEC, LRRC70, CHCT1, CETN1, PNMA1, PALM3, NCAN, TBCEL, TAOK2, CHD3, WHR1, CCDC74A, ODF1, LRRC10B, SMCP, GABRG1, PRM1, WIPF2, GTF2F1, ELP1, NR2F2, ATP1A3,
APLP1, SYT16, SLCO6A1, ABAT, GABRA1, STYXL2, CCDC70, GABRG2, CHN1, RND2, DBN1, MCM7, PLTP, FOXG1, VSTM2A, SYT5, GOT1L1, PGD, CFAP61, CYB561, SORBS2, SYT4, CALY, PNMA8A, ZPBP2,
CATSPERB, HSPH1, HYDIN, PLEKHG5, DXO, TTYH1, SHCBP1L, C1orf105, P3H3, ARID4A, GFAP, COL2A1, THAP10, RASGEF1B, NAA40, FHL1, EML1, RPL35A, BOD1L2, IFT122, NOL4L, PPP1R21, CIB4, HPCAL1, SYCE3,
MARCHF11, POLL, SLC4A10, CACUL1, ANKRD7, PLXNB1, EPCIP, POMGNT1, TMEM179, PHTF1, CLDN20, CAMK2A, SWSAP1, MAPRE2, L3MBTL2, PRM2, PACSIN1, SLCO1A2, PDYN, AP2S1, ADAD1, PIK3R2, HEATR6, NUDCD1, CYLC2,
IFT22, CPLX2, ABCC12, ST8SIA3, NOL4, TMEM9, CALN1, GAD2, STOML2, RNF151, ABITRAM, B3GALT5, ZFAT, EFCAB12, AKAP6, DRC9, AQP4, PALM2AKAP2, FGFR2, ETNPPL, GK2, AXIN1, PICK1, MVK
